GLAND (part 3 of 4)
Homo sapiens, Enrichr library TISSUES Curated 2025

Set type: genes or proteins expressed in a tissue or cell type
Resource: https://tissues.jensenlab.org/Search

Genes, continued:
MTOR, ADSS2, IGSF8, MYH9, MRPS27, CBX8, TAPBP, JMJD8, ARHGAP44, GOLPH3, SCARF1, CCNF, ARL6, KLF15, SMCHD1, RNF213, GTF2I, ENTREP1, CCDC68, CSNK1G3, LEMD1, ASL, PNPLA1, GAD2, PEDS1,
SERF2, NDUFB5, BIN1, HSD17B4, PTDSS2, RGL4, UBOX5, PINX1, ZNF75D, TLR4, TAB3, SH3BGRL, CYSLTR1, FAAP20, RASAL3, NFKBIB, SENP6, CDK2AP2, FAM234A, ACOX2, PDE4DIP, GDF6, MSRB3, PGAM5, TNS3,
ZNF100, PRDX4, LSM12, CLASP1, SLC17A8, CPOX, SPATA21, PDCD7, UBXN1, PRPSAP2, GRPEL1, FKBP15, KCTD19, TMCO6, PIKFYVE, SPTB, FCHSD1, TRIP6, ALDH6A1, PASD1, HMGB4, PHYHIPL, ECI1, SLC38A4, DNAH11,
DUSP15, MAPK14, ARFIP2, CAMK1D, RUFY1, GSTCD, VCL, TNFRSF18, TSNAX, BNIP2, ZNF485, CDC40, FAAH2, NOSIP, MAN1B1, EEF2, SERP1, OR4F6, RASGEF1C, ACOX3, RALB, ZBTB3, IGSF11, ZNF346, ALDH1A1,
MLPH, EEIG1, MRI1, CABIN1, DEUP1, FBXO24, DDX4, DMD, MARCHF7, GOLIM4, MOCS1, FRAT1, NIBAN1, NEURL1B, FOXJ2, G3BP2, ARHGAP35, SMYD2, SDHD, PPT1, PPFIBP2, ANGPTL6, RPL35, DNMBP, CYP2C8,
PPP1R14C, APAF1, ANXA5, KLHL2, CST9L, BPIFB1, TDRD6, RAPGEF2, PPP1R42, NEK2, ANXA1, CLPTM1, ROPN1B, ISG15, TMX3, MANEA, TEKT2, TOB1, ZNF334, KIF20B, PALM3, OR6V1, CTBS, ICAM1, FDPS,
ABHD2, GPRIN1, HMG20A, APOLD1, RAPGEF4, TMEM116, UGT2B10, SPATC1L, RORA, HABP2, GPBP1L1, OSBPL9, TEX13A, KDM4B, SCAI, AGA, PGC, JADE2, RPLP1, MMRN1, USP32, BAAT, SPRR3, PLAU, SCARF2,
MRPL10, ANKRD16, IGFBP1, TDRD12, EDF1, SRSF9, TTC7A, PHC2, TJP1, FAM114A1, PTK2B, RAD50, ATP1B1, POM121, TRIM36, SNRPF, RER1, ENTREP3, NOMO1, HDAC2, ZBTB33, SMIM22, PILRB, OSBP, TSPAN4,
SLPI, SPNS1, NAXD, GALNT2, CNNM3, AHCYL1, ASMTL, ECHDC1, PWWP2A, KRT5, COL6A1, TP53TG5, C1RL, ETFDH, AFG2B, HERPUD2, SPAG6, DNMT3B, CTDP1, PHACTR2, DENND2C, CYTH2, KHDC1, FBXW10, FBXL17,
RGS11, LAMB4, ELOVL2, H2BC1, EEF2K, OR6F1, TBC1D32, MDH2, STPG1, UBE2J2, RXFP4, SERPINF2, S1PR3, TMX4, THADA, TESK2, MFAP1, SDR39U1, MYOM3, PUM2, TACO1, TEX11, GCFC2, SLC10A1, ZGPAT,
GAK, DHRS1, TXLNA, SKA1, TOX4, ANGEL1, PLOD3, SPATA31E1, OSTM1, SIGIRR, PLCG1, SF3B1, RNF135, EIF2S2, AQP2, CD96, GET4, INTS11, HIRIP3, GALK1, PDAP1, MAGEB3, RANBP2, NES, ZBTB37,
HPS5, CLPB, PPP6C, EIF4E, PIK3IP1, CFAP70, ZXDC, TRIP11, SERPINA10, SPEF2, ABHD16A, CYB561, ACOD1, CCND3, GARIN1B, COXFA4L2, MGST1, FSTL5, CEBPZ, SERPIND1, FGFR2, ATP5MC3, MID2, GAS1, FAM220A,
RPL6, GATB, UBE3B, MCRS1, UGT1A10, TLE4, COMT, ZPLD1, DPPA3, CERS2, NCOR2, INSL6, PGM5, LAMP2, RPL36, GRTP1, ASPSCR1, LRTOMT, RPS3, LPIN1, FBF1, FKBP8, DGAT2, PSPH, CDA,
RRP36, SMAD1, CNPY3, TMED2, CATSPERD, FRMD6, OXTR, PRR5, RGMA, PRSS8, ACSM1, ZMYND8, KDM5A, RABEP1, EGLN2, PAICS, B3GNT2, VRTN, DHTKD1, PIGA, TMPO, RNPC3, MT1X, RNF144A, COL1A2,
PPP1R14A, STK31, RING1, ITGA9, NAIP, VWA8, MFF, MINDY1, NUFIP2, COG7, KANK3, CHRNA1, UBA52, GALC, CHCHD2, LHCGR, GTF3C6, DMXL1, CPAP, GANAB, PROC, RPTOR, SOX12, GNMT, BLOC1S6,
NAT8, LPXN, MANF, POTEE, GARIN1A, NEO1, OXCT1, RAB39B, CTNNA2, NDUFB11, ARL8A, TOMM7, COL6A6, NT5C3A, TM7SF2, VCPKMT, PLG, PDLIM2, PSMC4, WNK4, UBQLNL, MAEA, KIF22, DNAJA4, KIF3A,
GRHL3, HM13, ERLIN2, SLC16A10, UBP1, RPS24, PTCD3, SF1, MORF4L1, MUC4, PAQR7, OVGP1, HDHD5, P2RX4, PPM1M, ERO1B, SYNE1, HSD3B2, MMP28, CTPS1, ZNF709, SAXO1, FAM149B1, METAP2, FXYD2,
EIF2S1, PKP4, OR1J4, APOL2, NCS1, SLC28A1, REXO2, WWOX, NFATC4, AMFR, SRPK1, FKBP2, UBB, PEX5, NAPSA, DAOA, TEKT4, SPCS2, ACSM2B, PSMB8, TIGD4, SERPINI2, HSD17B7, TMEM239, FDCSP,
RNASE4, EML1, CHMP5, EID3, PPP2R1B, PTPRU, TRIT1, DEFB125, CYP4X1, GIPC2, FUT4, CFHR3, RAD52, OVCA2, RBP4, HDHD3, CUL7, PODN, PAH, ATP8B1, ERBIN, ELP4, CLIP4, KCNJ5, ACSL3,
PRKAB1, TMBIM1, ADPRS, IL1R1, CA2, UTP15, TFCP2, SEPTIN9, C1GALT1C1, ARL4A, SLC41A2, KAT7, NAAA, SMC3, FCN3, HINFP, SPACA1, CIAO1, SPATA31A7, ADAM32, FAM114A2, TMC1, LDHA, RAB11FIP3, RBMX,
PSMC6, BTBD7, ABHD10, PLCB1, VPREB3, ITPR3, LRP10, DOC2A, HBD, ZNF300, SPDYE2, FCRL5, EIF5, GOLGB1, MYO6, TP53TG3F, RELCH, ZNF683, TOR3A, YBX1, MGA, FIS1, ALDH3A1, MYT1, ALYREF,
GRB7, KLF12, OR10C1, RFX7, FAM241B, PHF3, PHC3, ATRIP, CD200R1, ERH, EIF3G, RBM28, FOXRED1, TYW2, ELMOD2, RPS2, GRAP2, CAMK2D, DNAJB8, ARTN, RDH5, BHMT2, VPS8, HDGF, H4C15,
SNCAIP, LBR, EFHC2, CD69, TRIM61, SEL1L2, TXNDC12, ACY3, ALDH3B1, HS2ST1, NXF2B, PPIA, H2AC4, PROCR, ASB15, PYGL, PIP4P1, ODAD3, EXOC1, NMRK2, TCF21, SMCO3, MAP3K2, DYDC2, CYP4F22,
RAVER1, GYS1, HEXA, CDKL3, RBM27, CDCP1, IFFO1, OR52H1, HSD17B6, CIART, BOD1L1, CDY1B, USP9X, ABHD17A, PAFAH2, MCM10, CFLAR, SNRNP200, SLC25A33, MRPS34, DNAH5, PDSS2, ABCB5, PID1, DNAH2,
AKR1E2, AGBL1, CSE1L, API5, STAMBPL1, GOPC, PLEK2, CAPZA2, MTRR, RBM8A, LETM2, SUMO2, H1-3, RRAS2, CLIC5, ZNF761, ETV2, TAFA5, AIFM3, FER, SF3B6, GPR137B, MARCHF6, TNFSF11, SLC2A2,
APOB, SUMO1, STK36, RPA3, ANKRD53, F8, UBL7, CALML5, METTL14, FLG2, YPEL3, NOC4L, CD151, CRHBP, GLIPR2, DMTN, NLRP5, PACSIN2, PSMD12, APTX, ZNF782, SLC29A3, MLEC, ATAT1, MAGEB1,
AK2, EVA1A, DHX29, PTOV1, MFAP5, BCL9L, RIMKLA, CD24, G6PC1, L1CAM, ZBTB32, ZDHHC23, COL4A4, IL32, APOE, TSGA10IP, PIGL, CTC1, PCNT, NID2, BIRC5, DNAJC9, UPP1, AKR1A1, GPC1,
SORBS1, OR2H1, LEMD3, SPANXB1, RARB, ELOF1, ZNF236, NDNF, THEM6, SLC38A10, DENND4C, UBXN8, ZNF345, SPINK8, ZAN, NIF3L1, PGRMC1, LEAP2, MDC1, OXA1L, HAMP, ADGRE5, CACNA2D2, UCKL1, LUZP4,
GZMA, SLC2A1, AOC1, PDS5A, HPS6, TMEM126B, SAP18, ITM2B, VTA1, CYP1A2, WDR37, DNAH10, FOXM1, ATP6V1D, ELMOD1, HS1BP3, MIS18A, ABCA2, GAD1, GTPBP2, RB1, OGFOD1, LRRC8B, ALDOB, MAOB,
HAUS7, RPL36AL, IL20, SWT1, STOX1, PRSS58, XPO1, CCDC93, USP24, THBS1, UBXN2A, TINAGL1, LRCH1, GYS2, ACSS1, ZNF185, OSTF1, RBMY1F, RFC4, CTXN3, TYK2, AP1AR, ANK1, VASN, SLC36A1,
MAP7D2, UQCRC1, FBXO21, HELQ, PARP4, MGLL, ADAD1, CFAP263, PPIP5K1, FEZ2, IRF3, SMC1A, SMC6, ELAPOR2, CNDP2, VIPAS39, ITGA6, UBL4B, TRAPPC11, FSHR, COX7B, FAAP100, RPS12, EIF3C, ALPL,
CCNYL1, GNB2, PIM2, ZNF677, FAM161A, ABCC1, CEP63, SERPINA3, LRSAM1, ZDHHC21, UNC50, CCDC87, CH25H, LNPK, OIT3, ATF7IP, CDHR1, PARD3B, ZNF555, AKR1D1, AFTPH, MYCBP, SEL1L, CAMLG, PAF1,
FBXO6, DEFB119, SLC25A1, CHIA, METTL8, TEF, TEX14, SERTAD4, PELO, DBT, CES1, MAP3K5, RETREG3, SAFB, GET1, ZNF787, DNAH17, PAQR3, CDKN2D, CSRNP3, ANKFY1, ITGAM, USP36, ACTL6A, GOLGA7,
TRUB1, DDAH1, CADPS, TRPC6, NPC1L1, MBOAT2, DPYSL3, TSPAN1, DDX17, MYOZ3, PUS10, WAC, CLIP1, ACTG1, AGRN, DYNC1H1, SHISA5, HNRNPAB, GFM1, CCDC107, LRRC26, ABCA5, CRYGS, IFT56, RBMXL2,
CD74, RBM11, TFIP11, ZDHHC5, BCKDHA, CLEC7A, IGFBP3, ZFY, PRPF40B, ARPC1A, DEAF1, SLC43A3, FLOT1, EED, UBR4, DNAJC5, ZNF22, CA14, RUBCN, ZNF160, MAU2, SRF, EI24, CCT5, TMEM53,
PALB2, ANAPC7, HS3ST1, GDPGP1, SRSF12, GYPC, PTBP1, ADGRA3, TBC1D3B, CEP85, FAIM, ZDHHC13, ORM2, STAU2, RHEB, LAGE3, SLC4A1, SBDS, PAFAH1B2, SIAH1, DIPK2B, VANGL1, PKNOX1, ZFPM1, PFKFB1,
ATE1, DHX9, PYGB, BCAS3, FAM234B, CLDND1, MMAB, VPS52, TGIF2LY, HSD17B2, CEP85L, MANEAL, CDK5RAP3, ADAM19, MTIF3, CKS1B, PHF13, FDX1, IARS2, RASGRP1, EFCAB12, DSG4, ETNPPL, RRAD, FGF1,
ARHGAP19, PROZ, PNKP, IRF1, TMEM259, TRAPPC10, RNASET2, EIF1B, KCNK3, LTBP1, SDF2L1, PCYOX1, AEBP1, PRM2, HSPB9, ETV5, PRKCG, ATXN2L, TNKS2, ADRA1A, TCTN3, FBH1, PAIP2, GTF3C4, FLII,
SMIM44, ZNF135, CDH24, CDK5R1, MAPK13, COL5A3, EFEMP1, UNC13B, MACF1, GNG2, SOAT1, WDR13, ARAF, SBNO2, RCAN1, ALDH4A1, RGS10, THAP6, RBM38, A2M, TCAP, KATNAL1, EIF3M, HSPA4L, FMO3,
SEMA5B, PCID2, PEX19, RPL22L1, ROCK2, DCAF4, ESD, PRR14, NRIP1, NAGLU, TMPRSS2, PLXNA4, FDFT1, RAI14, FIP1L1, HTATIP2, PLIN4, OAS1, VSIG2, TASP1, TRIM69, SCAND3, UGT1A3, CASKIN2, ZC3HC1,
SDHC, CLDN8, OR52E8, ZNF417, FAM111B, TNFAIP3, ABCF1, ST7L, SLC25A30, RRAGC, DNAJC8, ZP2, TOR1B, KLHL3, CMA1, CDK19, PITRM1, GPLD1, PURB, CHD4, MPV17, EIF2B3, NADK2, TTC12, OVOL2,
TUSC2, LILRB5, KANSL2, CEP104, RNF113A, XRCC1, EGF, B4GALT7, HECW2, PACS2, RLIM, CDC25C, ABCA6, MMUT, MPST, MARCHF10, MMP2, ELFN1, COPS8, WDR41, GID4, YPEL1, BTN3A3, BARHL1, KRIT1,
HOMER2, LYN, BLZF1, SCFD2, EXOC2, DHX8, ENOSF1, OR2T2, ATRAID, NUPR1, ETHE1, LARP4B, NUP160, PARN, USP43, NECAP2, RHBDF2, CDCA3, SUN1, CTBP2, ZMAT2, ATP9B, ERGIC2, AP3B1, KIF1A,
DPEP3, IQGAP2, ITLN1, TMEM68, TLN1, IFT70A, IL18, KHDC4, TMOD3, OR7C1, DNTTIP1, SENP2, SAP30, GSC, F9, GBA1, SLC10A5, MPHOSPH10, TEX44, PARP8, OTUB1, DBN1, CPSF1, MPG, SAXO4,
ABCG2, VWA1, DAO, NUGGC, SERPINA5, BTBD2, C2CD2, ANXA9, DNAJB12, SPDYE3, NEK10, DMRTC1B, TIMM8B, PM20D1, USP14, OLFML1, HIBADH, CCDC85C, GSN, CHCHD4, IFT38, TM4SF4, GARIN4, ZIM3, PIGM,
MMACHC, ARHGAP15, MYO7A, MTHFD2, UBA5, SPPL3, MTERF2, CHGA, FAM151A, ZNF831, MAGEA1, ANGPT1, KHNYN, WDR26, CSAG2, PIAS1, BAIAP2L1, KRT222, MADCAM1, SLC25A16, KRT10, WARS2, ZSWIM3, HIC1, COL12A1,
FGD2, RBPJ, WBP2NL, MAGI3, WASHC2A, DMGDH, AIFM1, RGN, KLHDC9, ZMIZ2, ATP6AP2, ENPP2, TTC3, PGBD1, OSBPL8, ABCA7, RIBC1, SENP7, CFHR1, FCGR1A, NKX2-3, DLC1, DCDC1, PITPNM3, CNOT3,
RPL23A, CCNB3, TBC1D13, BAG1, CPA5, ZNF875, GSR, SLC9A9, SPON1, PRKAA1, ANKRD34A, POPDC1, CASP8, NOXA1, USP21, SF3A1, COPG1, TTC39C, RBMXL1, RPL37A, SLCO1B3, RIMKLB, DDIT4L, SLC45A3, PKN3,
PSG7, XPR1, RECQL4, ACSF2, BSPRY, ZFAND4, SAP30BP, MARCKSL1, TMEM71, SETX, ZNF772, FDXR, SLC35A5, KCNS3, GSTA4, MSH4, PSMA2, CRYBG1, PABPN1, UGT1A6, PELP1, FYRD1, PROCA1, RNPEP, VIPR1,
CTHRC1, METTL4, CMIP, FAM107A, PGM1, SLC9C2, PLCD4, CFAP91, RPN2, STRBP, ZC3H13, MYO18B, SQLE, AMER1, NUB1, TMPRSS9, PPP1R12C, PLA1A, ETNK2, ARSA, ZNF543, DCBLD2, DEK, PRPF38B, NDUFAF5,
EIF3B, NT5E, PEMT, LMTK2, ARSL, DNAJA2, TMEM154, SPANXD, CD63, PLGLB1, FBXO33, AK7, ADA2, CTR9, ST6GALNAC2, GOLGA1, GLYCTK, DEFB121, SLC25A24, LPAR1, MAPKAPK2, BBC3, ZNF595, ZNF462, MYBPC1,
PDCD6IP, RAB25, INTS2, TBX2, ANKMY2, IVD, AURKC, PGAP4, ZFYVE26, SRRM1, MCU, GPR15, CFAP61, ZNF626, SLC25A36, SAMM50, SRP19, COPE, PYURF, PAK4, SERPINB3, PROK2, ZNF668, SHANK3, FOXA3,
ZBED1, SLC7A7, BLTP2, ALDH16A1, GFPT2, NUP98, SLC3A2, KIF18B, SNTB1, TMEM216, SLC35E1, IL7R, GBP7, CCDC170, FOXN1, TBL1XR1, TADA3, VPS72, SUCNR1, YWHAQ, PTPN18, PRDM9, SERPINE2, NDUFC2, UBR5,
SLC29A4, MTA1, PCDHB14, TMEM176B, HDAC4, CCL3L1, TBC1D26, KLF17, TMEM62, POU5F2, ZZEF1, CNOT11, CLDN10, USP28, YIPF6, CASP1, XRN2, TTLL9, ZCCHC4, SSR1, CCDC51, SPAG9, KLHDC7A, PHF1, USO1,
AACS, HSD11B2, ADM2, MTCH1, KNG1, CRIP2, MAN1A1, COL13A1, CIMAP1A, PRR12, UPF1, GART, SPTAN1, HNRNPM, EPB41L1, ANKLE2, EPC2, MROH7, SYNJ2BP, FUT5, AURKAIP1, GPAT4, BST2, LRRC23, RNPS1,
SPRTN, SLC9A1, ADCY10, TBXAS1, BCL2, LRTM2, SRSF1, RPE, ECHDC2, FGGY, SRL, CES3, BIN2, SULT1A4, PHIP, IDE, COTL1, HSPA1A, ACTN1, RBM15B, ENO3, ERBB3, MYDGF, KY, GK,
CYP51A1, NPL, DIAPH1, CFAP74, GLIS2, GSTP1, EEF1AKMT4-ECE2, SPATA19, EEA1, PIGK, NANOS3, GFUS, OASL, MIDEAS, PDCL, FUT7, CHAMP1, MAGED2, XRCC4, FRS2, ATP13A3, G6PC2, RIPK2, GEMIN4, ZSCAN2,
GRINA, WNT7A, TMEM198, ZNRF1, GTPBP4, COLQ, SKIDA1, FMO4, MLXIPL, DNAH1, DIPK2A, PM20D2, SLC25A11, TMEM167B, ERCC3, LIG4, SHLD3, ORMDL2, CYP4F12, DUSP6, AQP3, UBE2L6, PLXDC2, SLC2A14, CD109,
NDUFAB1, DNAJC25, TPRG1, UNC119, SLC44A5, F8A2, TRIP12, CNOT4, OR10J5, POLN, ILDR1, HSPB1, FAM184A, SSH3, TMEM60, NUDT16, FUCA2, ARHGEF12, DNAJC3, MLF2, BICD2, RNF122, PRKACB, E2F1, CDC20B,
CEL, IQSEC1, DNHD1, TPM4, NOP53, DAND5, CXCL12, CFHR5, CERS6, SLC38A3, ARPC5, P2RY14, GHR, DCAF4L1, EIF3H, RIDA, ALDOC, SMARCAD1, XPC, PMM1, CFL2, PREX2, PAIP1, EVA1B, CACNA1H,
TRAPPC14, TMEM182, RAI1, CIC, HSP90AB1, MED25, HYOU1, CTBP1, MYO7B, MAGEB4, SEMA4B, OR2M4, NDE1, FXYD5, FCAMR, ADD1, SMCP, NPC1, SCNN1B, EXOC4, WRAP53, CT83, SPAG5, TEKT5, CLTA,
ZSCAN29, CRYGB, ZMYM2, CSNK2B, KLHL11, ABLIM2, CAVIN1, SRARP, PAPSS2, PIK3C2A, ZCCHC24, ANKRD13A, SRP72, CATSPERH, TMED4, IQCN, IZUMO2, WDR44, ELP6, SHBG, SGCA, MYOF, ZNF879, SCNN1G, SRPK2,
KLF4, LEF1, PHRF1, NRP1, DDX53, DPP10, TMEM38A, MAGED4, POLDIP3, MUC7, SMARCC2, WDR47, NAB2, SEC62, BCL2A1, PALLD, TNFRSF14, FGG, MICB, B3GALNT1, ATL3, ARHGEF7, CCDC90B, SYT16, CNST,
TENT2, STT3A, ARRB2, MTBP, MBL2, LMNTD1, ENGASE, TPMT, PAK1IP1, ST3GAL6, NAA38, USP12, ANPEP, KLC4, TP53I11, MPZ, ZNF394, ACADSB, LSM4, MKRN2, PROB1, ARHGEF2, JAZF1, FAHD2B, DNM3,
LARS2, MOB1A, NOP58, FUS, THEMIS, ACSS3, CLDN15, ELP2, RAB24, TVP23B, CDC37L1, TUT4, IFRD2, ABCC10, CENPV, PDPR, NBPF4, PIEZO2, GCNA, PACS1, MED22, CDC42BPB, POLR2J, DPP3, OR8D2,
PDE2A, MTHFD1L, ESRRG, ESCO1, GARIN2, SEPHS1, INPP1, TNFSF14, SLC4A11, COPS7A, NEU4, CECR2, ODAPH, HPRT1, CAPN2, ZP4, SPATA20, PFN4, PLK4, CANX, OR6Q1, GMPPB, SLC25A2, NBPF1, MYO3B,
CDC42BPA, UHRF1, TBC1D10C, LTBP3, ACOT13, LAMTOR3, SGTA, ARSK, AKR1B15, SLC16A11, FBXO4, ZNF667, POU2F1, LRP2, NRAS, CIMIP2A, STAP2, TSC22D4, UGT2A3, SLC33A2, CCIN, TOM1L1, UCHL3, CBX1, CDK9,
HBQ1, PEX2, KRT9, AGL, AHR, SRRM2, RFX3, LPGAT1, RPRD1B, MED29, SPECC1L, RPS27L, RBBP5, SLC7A5, MSR1, EXO1, DDX42, ARID5B, KPNA5, PPIL3, UGT2B7, HELZ2, VPS29, GGCT, SUSD3,
BRAF, AKR1C8, CDC5L, MAP1S, FRMD3, DCD, AASDHPPT, DENND1A, C1QTNF9B, NUP50, CRHR1, ARHGEF40, GOLGA8A, BID, UNC5B, KRT7, PPID, TSPAN5, MOGAT1, RBM5, FNDC8, MCRIP2, ZNF362, HHEX, DDA1,
ARMC2, MEDAG, PLEKHF2, RSPH3, DYNLL1, SON, PCDH20, SPACA7, SUPV3L1, REG1A, NHLRC3, DARS1, GPR171, ITM2A, GIPC1, ZNF628, ATP6V1E1, ASIC1, BTG4, ZNF202, PRPH2, AP2M1, HDLBP, PDIK1L, PRKD2,
GPSM3, PSMD10, GRM1, ACTR1B, SKIC2, GALM, SSX3, EEPD1, SUPT7L, AKR1C2, FRMD8, DNM2, TRIM28, SLC7A8, IL1R2, KLF6, BASP1, TPRA1, HRC, DAAM2, HNF1A, SPMIP8, TYW1B, YKT6, MTFR1L,
ZNRF2, SLC35E2B, PBLD, COBL, ZP3, EGFLAM, MAGED1, PLA2G4C, SIRAL2, NAPRT, ELMO2, ANP32A, PLEKHG3, VAPB, UBXN6, SALL1, CUL3, CHMP6, CEPT1, GAS2, DLK1, CCT2, ASPDH, ATP2C2, AIMP1,
CCDC6, COX5B, ATP7B, OGFRL1, NPPA, IKZF3, ZNF502, UBA2, IL38, SIK3, THUMPD1, MPHOSPH8, FEN1, TBC1D3I, UBE2G1, NAA40, PPP1R3F, UTP6, SNU13, RPS6KC1, PHF2, MIF4GD, RCN1, PRKAG2, RSRP1,
ISL1, PPIL2, DHRS9, EPN1, BCL9, SUMF2, GMNN, MFSD8, PCSK4, SIAE, MCCC1, POPDC2, NPRL3, DMPK, CDK10, GPX4, ZPR1, RABGEF1, STIM1, RPS17, NFATC2IP, MAGEA11, STMN3, RINT1, TWF1,
HS3ST3B1, BECN1, ACSL6, SLC51B, ARMC3, KLF5, UVSSA, UFSP1, PFDN5, FRMD1, ZHX1, SLC36A3, PPP6R3, CLN6, PLAAT4, HLA-A, CCL14, IHH, RAD23B, CARS2, ZNF326, ARID1A, BIRC7, METTL13, MAN2C1,
PKHD1, LOC102724197, MAMLD1, MYNN, ADIPOR2, SEC14L4, PPP1R10, GSDME, SOX9, HNRNPL, HEATR3, LDAF1, IVNS1ABP, ACP3, STK16, UGT1A1, UBE2D3, SNX10, MON1A, RBFOX2, OR1Q1, ABCG8, AK8, TSEN15, SPATA31D4,
SLC38A12, LIMS4, SPG21, HHAT, EWSR1, DDX3Y, THEMIS2, RBBP7, DSC3, HACL2, EIF4A2, NUDC, TSPAN2, UBE2R2, HCAR1, GNPDA2, TBC1D5, CTSF, SRSF2, LMAN2L, UTP18, PLCD3, TLR5, CLCN3, NCOA6,
TM4SF18, NEIL2, PIGF, ZNF266, PARP1, SEC31A, PIBF1, SLC6A13, MTR, MICALL2, QDPR, RFWD3, CNKSR2, VEZT, CASP10, ACE, ARCN1, TMEM209, DPP4, NKD1, CYBC1, ASXL1, CHMP2B, STX10, POLR1B,
BPGM, MALL, CLCF1, SPATC1, PLAAT2, BCL7B, PDIA5, ACSL5, NHP2, ADD3, APMAP, EXOC3, OSGIN1, HERPUD1, MRTO4, ENPP6, UNC45A, ZFR, OR5C1, PPP2R5C, NADSYN1, SSMEM1, CTTN, SAMSN1, TBKBP1,
AKAP13, SGMS2, SQSTM1, FGFR4, ACOT4, GRK5, TRIM42, LRP6, ADPRM, ZNF816, TANK, CFB, SAE1, NOP2, SYTL2, IRS1, PATJ, PTGFRN, CEP131, GPR82, CPT2, MFN1, TRAM1, SCAMP2, SF3A3,
MINK1, PATL1, ICOS, NCEH1, CIMAP3, POMT1, LAMC1, BAZ2A, SVIP, SAP130, ZC3HAV1L, MECP2, FECH, CITED2, ERGIC3, CMTM1, GABARAP, POLR2A, QKI, IGF2BP3, TMSB10, PHYKPL, XYLT2, KRT15, SMN2,
PLIN1, AK5, CYP2A7, CLINT1, SPOCK1, DHX36, NOP10, PPA2, ALDH1A2, EPN2, HEATR5A, RAMP2, TMEM91, AKT3, PSMD4, TSPAN17, FLT3, KLF16, KAT6A, CACYBP, ABT1, KCNJ10, ACTR8, CDR2, BEND2,
TFE3, SFI1, COL4A2, C8G, MSMB, ST20-MTHFS, ATP10A, MTREX, LAMB1, MSLN, SDCBP, BRD8, CRTAP, WBP4, GNPDA1, ODF2, DMRTA1, SEPTIN8, MYL6, DNAJC6, SAP30L, L2HGDH, SLC7A9, EXOC3L4, SLC13A5,
NISCH, LAMP1, GDE1, NDUFS3, ACAD9, LYPLAL1, SIPA1L1, SDF2, TSFM, GKAP1, IGLL1, ITIH5, ARF4, STAT2, KMT2A, TRMT11, EEF1D, TEDC2, SCEL, PRAME, RO60, LLGL1, SLA2, SLC22A14, LONP1,
GPRASP2, MCUR1, HPGD, NRBF2, STAT3, TNRC18, CYB561D2, SIGLEC10, IL6R, RABL3, STOML1, EVI2A, TTC17, NCAPD2, ZNF714, LRRC59, IL12RB1, CDK18, MEIOC, GHRHR, NECAB1, SLC25A20, DOK3, SLC30A4, CATSPERG,
AFM, AREG, SVIL, ARPC4-TTLL3, GHRL, MGAM, ATP2B1, KRT23, NOC2L, CENPB, KRT14, KMT2D, PRCC, LGALS9C, CD2BP2, ZDHHC4, TPP2, HOMEZ, ZNF480, MYCT1, NFAT5, HNF4G, IGFBP7, LGMN, NICN1,
ORC3, MORC1, ATG7, MARCHF4, ARFGAP3, CFAP46, SRSF4, CFAP210, RIC8B, ZMYND10, GALP, CLDN12, CD72, ARHGAP45, FATE1, FOXD4, FTH1, SLF2, ZNHIT6, WNK3, COPS4, ZNF223, RPL3, POLK, SNX5,
ARID1B, SPTLC1, STAM2, SPOCD1, PHF20L1, EIF3A, POLR2F, RNF185, RESF1, VRK3, NCOA5, RPL7A, PCMTD1, FXYD6-FXYD2, RFC5, NCOA1, SLC35D1, C1QB, BRAT1, UGGT1, IGFBP2, AGRP, MUC1, PTRHD1, ZNF687,
GTF2H5, TFAP2A, SPG11, TIMM50, SLC35F6, TTC29, FASTKD4, PEX12, MAGOHB, INO80C, MSMP, LRCH3, RPLP0, BRDT, ERVW-1, SLC23A1, COL18A1, HAX1, GATM, CYP2U1, ZSCAN26, NEU3, FN1, FLYWCH1, CCDC116,
SCNN1D, RASSF3, SLC9A7, UBN2, PAPLN, KGD4, DNAH7, LAMA2, EIF3D, FES, PNLDC1, BLOC1S3, LRRN4, GNG3, CELA3B, TXNL1, SANBR, SAXO6, IMP4, PLCB3, SREBF1, SPIC, OR5K1, CLEC14A, BPNT2,
AURKB, NOTCH2NLB, NAXE, EMC10, MRPL45, VWA3B, ZFP41, ADRA2C, DGKE, SEC61A1, GCH1, WIPI1, ZFP62, SPACA9, SLC22A3, ANXA11, DZIP1L, CTAGE1, NOXRED1, INTS1, ZNF433, MAGEB18, GK2, POLG2, KCNV1,
GASK1B, RAB1B, ITGAX, SAMD4B, CD82, DEF8, CAMK2N2, STRN3, LPO, SLC4A9, TRIM27, TM2D3, DZIP3, TAF1, TSNARE1, NDUFS8, GREM1, PRDX3, SMUG1, TUFM, ASXL3, SSH2, NDUFAF7, CYP1A1, CMC4,
MICU1, ZNF257, CCP110, RAB9A, RPS6KA3, DCT, AFDN, STAT1, JARID2, PEX7, ADCYAP1, MACROD2, CCDC14, IL13RA2, BMPR2, PDHB, DNAJC15, CPT1C, FKBP6, IL7, DPPA4, PLIN2, PIK3CG, CCDC178, TXNDC15,
APOA2, STATH, INPP5F, OXR1, FER1L6, ADAM18, RHBDD2, SLC7A6OS, FSCN3, POLL, N4BP1, MEOX1, ZNRD2, SGMS1, KLC3, ZIC1, BOLA3, SLC14A2, PTPMT1, DAB2, ESYT2, RALGPS2, FZR1, HNRNPA2B1, DMRT3,
RNF168, LOC100288966, PGAP1, KLF9, SF3B4, SCARB1, TUT1, FAM186B, ZNF12, SYCP2L, STX7, ZNF207, DNAJC21, ACTL7A, GNG5, CCR6, CAPZA3, SH3BP5L, SUCLG1, MAMDC4, NPAT, WASF1, ADAM20, YTHDF3, CCL27,
PNCK, MYB, DYNC1LI2, ZNF347, EEF1AKMT2, CDY1, NAALADL2, KCNJ15, SMAP2, TMEM254, TBX21, SOCS5, DEF6, PMFBP1, DTD1, ST13, GIMAP8, FARP1, CYB5B, IDS, SLC30A2, SHROOM2, FGD4, LBHD1, IPO5,
OR11A1, ERP29, RGS7, CD48, ATP6AP1, RTN3, POGZ, PLXND1, ZNF512B, ZNF638, HSPBAP1, USP51, RNF150, TEX13B, ZC3HAV1, TRIO, ESRP1, SRPRA, TPPP, SLC4A10, NCK1, RNF130, DIDO1, MAP1LC3B, PLCH2,
PEAK1, POGLUT3, SLC61A1, IBA57, CEP120, PNPLA2, UQCRQ, NDUFV2, CEP97, DGCR6L, DDX18, CYP2A6, NOX4, INTS7, SFMBT1, TAF1L, FGFBP1, KRT33A, CFHR2, LIMK2, DPF2, M1AP, HSFY2, TP73, CHORDC1,
PPP3CC, ZBTB14, CFAP119, GSTM3, SET, PPP1R3G, PPP2R2C, UBAP1, EDA, DCTN4, ALDH1B1, NCAPH, NCAPG2, ZHX3, LRRN1, THAP12, XPO7, ALAD, SOD3, NOP56, NR2F2, CD2, SDHB, ADORA3, KIF7,
KIFC1, ERAL1, PLS3, TLCD5, SPAST, COL6A2, DDX20, CYP21A2, HSPA4, EPDR1, ENTR1, LRRC47, RABGAP1, VMO1, WAS, EGFL7, ADGRG5, HYPK, SNW1, TMEM168, ZNF219, CGAS, ZCCHC14, GZMH, ZNF24,
IFT80, ELP3, TWF2, STX8, ETF1, HEPN1, SNX3, EFHD1, F12, HSPB6, KIFC3, TAPT1, CLCNKB, ATG2A, TPGS2, RPL37, SAMD10, NR1I3, PSME2, PXDC1, INTS8, NUDT2, TMEM231, TAF7L, L3MBTL3
